Deoxyhypusine synthase (DHPS)
Therapeutic Target Database, literature-reported target

Gene: DHPS
Synonyms: DHS
Class: Alkyl aryl transferase
EC number: EC 2.5.1.46
Function: Catalyzes the NAD-dependent oxidativecleavage of spermidine and the subsequent transfer of the butylamine moiety of spermidine to the epsilon-amino group of a specific lysine residue of the eIF-5A precursor protein to form the intermediate deoxyhypusine residue.

Drugs by highest clinical status
Investigative: 1-Guanidinium-7-Aminoheptane (inhibitor); N-guanyl-1,7-diaminoheptane (inhibitor); N1-guanyl-1,7-diaminoheptane (inhibitor); Nicotinamide-Adenine-Dinucleotide (inhibitor)
